negative regulation of axon extension involved in axon guidance
Rattus norvegicus, Gene Ontology annotations

Any process that stops, prevents, or reduces the frequency, rate or extent of axon extension involved in axon guidance.

Identifier: GO:0048843
Synonyms: down regulation of axon extension involved in axon guidance; down-regulation of axon extension involved in axon guidance; downregulation of axon extension involved in axon guidance
Parent terms: is a negative regulation of axon extension; is a regulation of axon extension involved in axon guidance; is a negative regulation of chemotaxis
Regulates: negatively regulates axon extension involved in axon guidance
Aspect: biological process
Evidence codes: IDA direct assay; IEA electronic annotation; IMP mutant phenotype; ISO sequence orthology

Genes annotated directly (4):
- Sema5a (semaphorin 5A): involved in, IMP (occurs in prosomere) PMID:15603739
- Nrp1 (neuropilin 1): acts upstream of or within, ISO | involved in, IMP PMID:9288754; IEA
- Hdac6 (histone deacetylase 6): involved in, IMP PMID:19884510
- Slit1 (slit guidance ligand 1): involved in, IDA PMID:15632296

Genes annotated directly: acts upstream of or within, ISO (7):
Plxna3, Ryk, Sema3a, Sema3f, Wnt3, Wnt3a, Wnt5a
